# caudal hypothalamic zone

Organism: Danio rerio
Source: ZFIN single-gene phenotypes, by affected structure or process
Aspect: zebrafish anatomy

Multi-tissue structure which forms most of the median tuberal portion of the hypothalamus. From Neuroanatomy of the Zebrafish Brain.

Genes whose perturbation gives this phenotype (5):
- cdnf (cerebral dopamine neurotrophic factor): (GABAergic neuron decreased amount) cdnf<hki3/hki3> ZDB-PUB-200708-23
- disc1 (DISC1 scaffold protein): (increased distribution) disc1<fh292/fh292> (TL) ZDB-PUB-170324-2; (decreased distribution) disc1<fh292/fh292> (TL) ZDB-PUB-170324-2
- psm6: (aplastic) psm6<zf122/zf122> (AB) ZDB-PUB-080826-21
- rax (retina and anterior neural fold homeobox): (absent) rx3<w29/w29> ZDB-PUB-160619-3; (anterior region mislocalised) rx3<w29/w29> ZDB-PUB-160619-3; (anterior region absent) rx3<w29/w29> ZDB-PUB-160619-3
- th2 (tyrosine hydroxylase 2): (neuron increased distribution) WT + MO4-th2 + MO5-th2 ZDB-PUB-160820-6; (neuron increased amount) WT + MO4-th2 + MO5-th2 ZDB-PUB-160820-6

Further genes annotated to more specific terms (3):
- gba1 (glucosylceramidase beta 1)
- lef1 (lymphoid enhancer binding factor 1)
- ntrk2b (neurotrophic tyrosine kinase, receptor, type 2b)

Identifier: ZFA:0000634
Synonyms: hypothalamus pars tuberalis ; tuberal hypothalamus
Parent terms: is a anatomical entity; is a multi-tissue structure; part of median tuberal portion
Child terms with annotated genes: caudal periventricular hypothalamus (3)
